Organism: Homo sapiens
Source: Enrichr library PFOCR Pathways 2023
Set type: genes read from a pathway figure of a published paper
Resource: https://pfocr.wikipathways.org/

Genes (21):
CARD11, CD40, EGF, GSK3B, HDAC1, HDAC2, LCK, LTA, LTBR, MALT1, NFKB2, NGF, PLCG2, RELA, RELB, TANK, TIRAP, TRAF2, TRAF6, UBE2N, ZAP70

Set: PMC3384380 F2
Study: PMC3384380
